# GO0045785 positive regulation of cell adhesion

Organism: Homo sapiens
Source: miEAA, miRWalk GO mature

microRNAs (86):
- hsa-miR-1-3p
- hsa-miR-101-3p
- hsa-miR-106a-5p
- hsa-miR-106b-5p
- hsa-miR-107
- hsa-miR-124-3p
- hsa-miR-125a-5p
- hsa-miR-125b-5p
- hsa-miR-126-3p
- hsa-miR-133a-3p
- hsa-miR-134-5p
- hsa-miR-135a-5p
- hsa-miR-135b-5p
- hsa-miR-138-5p
- hsa-miR-140-5p
- hsa-miR-142-3p
- hsa-miR-145-5p
- hsa-miR-147a
- hsa-miR-148a-3p
- hsa-miR-150-5p
- hsa-miR-155-5p
- hsa-miR-15a-5p
- hsa-miR-15b-5p
- hsa-miR-16-5p
- hsa-miR-17-3p
- hsa-miR-17-5p
- hsa-miR-183-5p
- hsa-miR-186-5p
- hsa-miR-192-5p
- hsa-miR-193b-3p
- hsa-miR-195-5p
- hsa-miR-196a-5p
- hsa-miR-197-3p
- hsa-miR-199a-5p
- hsa-miR-199b-5p
- hsa-miR-200b-3p
- hsa-miR-200c-3p
- hsa-miR-205-5p
- hsa-miR-20a-5p
- hsa-miR-20b-5p
- hsa-miR-21-5p
- hsa-miR-210-3p
- hsa-miR-215-5p
- hsa-miR-24-2-5p
- hsa-miR-25-3p
- hsa-miR-26b-5p
- hsa-miR-27a-3p
- hsa-miR-29b-3p
- hsa-miR-29c-3p
- hsa-miR-302b-3p
- hsa-miR-302d-3p
- hsa-miR-30a-5p
- hsa-miR-31-5p
- hsa-miR-32-5p
- hsa-miR-320a-3p
- hsa-miR-326
- hsa-miR-328-3p
- hsa-miR-330-3p
- hsa-miR-331-3p
- hsa-miR-335-5p
- hsa-miR-34a-5p
- hsa-miR-34b-3p
- hsa-miR-34b-5p
- hsa-miR-361-5p
- hsa-miR-372-3p
- hsa-miR-373-3p
- hsa-miR-375-3p
- hsa-miR-378a-3p
- hsa-miR-383-5p
- hsa-miR-3943
- hsa-miR-409-3p
- hsa-miR-424-5p
- hsa-miR-455-3p
- hsa-miR-503-5p
- hsa-miR-504-5p
- hsa-miR-505-3p
- hsa-miR-520g-3p
- hsa-miR-520h
- hsa-miR-548d-3p
- hsa-miR-559
- hsa-miR-7-5p
- hsa-miR-9-5p
- hsa-miR-92a-3p
- hsa-miR-93-5p
- hsa-miR-96-5p
- hsa-miR-98-5p
